Compound: Maprotiline hydrochloride
Species: Homo sapiens
Database: DSigDB
Evidence: approved drug, ChEMBL activity

Targets (5):
- CYP2D6 (cytochrome P450 family 2 subfamily D member 6 (gene/pseudogene)): AC50 4466.84 nM
- CYP3A4 (cytochrome P450 family 3 subfamily A member 4): AC50 1258.93 nM; Potency 12589.3 nM
- EHMT2 (euchromatic histone lysine methyltransferase 2): Potency 70794.6 nM
- IDH1 (isocitrate dehydrogenase (NADP(+)) 1): Potency 18356.4 nM
- KCNH2 (potassium voltage-gated channel subfamily H member 2): Potency 15848.9 nM
